GO term: inositol-1,3,4-trisphosphate 5-kinase activity
Species: Dictyostelium discoideum
Database: Gene Ontology annotations
Description: Catalysis of the reaction: 1D-myo-inositol 1,3,4-trisphosphate + ATP = 1D-myo-inositol 1,3,4,5-tetrakisphosphate + ADP + H+.
Identifier: GO:0052726
Synonyms: inositol 1,3,4-trisphosphate 5-kinase activity
Parent terms: is a inositol trisphosphate kinase activity
Aspect: molecular function
Evidence codes: IBA biological aspect of ancestor; IEA electronic annotation

Genes annotated directly (1):
- ITPK1 (inositol 1,3,4-triphosphate 5/6 kinase): enables, IEA; IBA
